Peroxisome Biogenesis Disorder, Complementation Group H
Homo sapiens, DisGeNET, all sources

UMLS: C1866260
Class: Disease or Syndrome

Score below 0.1, mostly text-mined (6):
HTC2 AKT2 CCND1 BRCA1 ERBB2 FGFR1
